# epithelial cell migration

Organism: Homo sapiens
Source: Harmonizome dataset GO Biological Process Annotations 2015
Set type: biological process

The orderly movement of an epithelial cell from one site to another, often during the development of a multicellular organism. (Gene Ontology, GO_0010631)

Genes (67):
- ADGRA2 (adhesion G protein-coupled receptor A2)
- AMOT (angiomotin)
- ANLN (anillin, actin binding protein)
- APOA1 (apolipoprotein A1)
- ARSB (arylsulfatase B)
- CDH13 (cadherin 13)
- CORO1B (coronin 1B)
- CRIPTO (cripto, EGF-CFC family member)
- CXCL13 (C-X-C motif chemokine ligand 13)
- CYP1B1 (cytochrome P450 family 1 subfamily B member 1)
- DPP4 (dipeptidyl peptidase 4)
- EFNB2 (ephrin B2)
- EGR3 (early growth response 3)
- EMP2 (epithelial membrane protein 2)
- EPHB4 (EPH receptor B4)
- FAP (fibroblast activation protein alpha)
- FAT2 (FAT atypical cadherin 2)
- FERMT1 (FERM domain containing kindlin 1)
- FGF10 (fibroblast growth factor 10)
- FGF2 (fibroblast growth factor 2)
- GIPC1 (GIPC PDZ domain containing family member 1)
- GPLD1 (glycosylphosphatidylinositol specific phospholipase D1)
- GPX1 (glutathione peroxidase 1)
- GREM1 (gremlin 1, DAN family BMP antagonist)
- ID1 (inhibitor of DNA binding 1)
- ITGB1 (integrin subunit beta 1)
- ITGB2 (integrin subunit beta 2)
- KDR (kinase insert domain receptor)
- KIT (KIT proto-oncogene, receptor tyrosine kinase)
- KRT16 (keratin 16)
- KRT2 (keratin 2)
- LEMD3 (LEM domain containing 3)
- LOXL2 (lysyl oxidase like 2)
- LTB4R2 (leukotriene B4 receptor 2)
- MYH9 (myosin heavy chain 9)
- NANOS1 (nanos C2HC-type zinc finger 1)
- NOS3 (nitric oxide synthase 3)
- NR4A1 (nuclear receptor subfamily 4 group A member 1)
- NRP1 (neuropilin 1)
- PAXIP1 (PAX interacting protein 1)
- PIK3CA (phosphatidylinositol-4,5-bisphosphate 3-kinase catalytic subunit alpha)
- PKN1 (protein kinase N1)
- PKN2 (protein kinase N2)
- PKN3 (protein kinase N3)
- PLEKHG5 (pleckstrin homology and RhoGEF domain containing G5)
- PLXND1 (plexin D1)
- PPARD (peroxisome proliferator activated receptor delta)
- PRKX (protein kinase cAMP-dependent X-linked catalytic subunit)
- PRSS3 (serine protease 3)
- PTEN (phosphatase and tensin homolog)
- PTK2 (protein tyrosine kinase 2)
- PTK2B (protein tyrosine kinase 2 beta)
- PTP4A3 (protein tyrosine phosphatase 4A3)
- RAB13 (RAB13, member RAS oncogene family)
- ROBO1 (roundabout guidance receptor 1)
- S100A2 (S100 calcium binding protein A2)
- S100P (S100 calcium binding protein P)
- SCARB1 (scavenger receptor class B member 1)
- SCG2 (secretogranin II)
- SLIT2 (slit guidance ligand 2)
- SOX18 (SRY-box transcription factor 18)
- SRF (serum response factor)
- STAT1 (signal transducer and activator of transcription 1)
- TGFBR1 (transforming growth factor beta receptor 1)
- VEGFA (vascular endothelial growth factor A)
- WDPCP (WD repeat containing planar cell polarity effector)
- ZEB2 (zinc finger E-box binding homeobox 2)

Link: http://amigo.geneontology.org/amigo/term/GO:0010631
